GO term: metanephric descending thin limb development
Species: Homo sapiens
Database: Gene Ontology annotations
Description: The process whose specific outcome is the progression of the metanephric descending thin limb over time, from its formation to the mature structure. The metanephric descending thin limb is a part of the metanephric loop of Henle situated just after the proximal straight tubule (S3). It extends to the tip of the metanephric loop of Henle.
Identifier: GO:0072220
Parent terms: is a descending thin limb development; part of metanephric loop of Henle development
Aspect: biological process
Evidence codes: IEA electronic annotation

Genes annotated directly (1):
- AQP1 (aquaporin 1 (Colton blood group)): involved in, IEA
